Organism: Caenorhabditis elegans
Source: Alliance of Genome Resources disease annotations
Evidence codes: IEA electronic annotation

Associated genes (1):
- pdha-1 (Pyruvate dehydrogenase E1 component subunit alpha;putative pyruvate dehydrogenase E1 component subunit alpha, mitochondrial): implicated via orthology, IEA based on PDHA2 (Hsa)

Disease: spermatogenic failure 70
A spermatogenic failure characterized by azoospermia or sperm immotility and necrozoospermia that has material basis in homozygous mutation in the PDHA2 gene on chromosome 4q22.3.
Identifier: DOID:0070569
Synonyms: SPGF70
Parent terms: is a autosomal recessive disease; is a spermatogenic failure
